RN7SKP55
Homo sapiens, miEAA, NPInter mature

microRNAs (4):
hsa-miR-21-3p hsa-miR-4262 hsa-miR-590-3p hsa-miR-181b-3p
